Organism: Pseudomonas aeruginosa PAO1
Source: Gene Ontology annotations
Aspect: biological process
Evidence codes: IBA biological aspect of ancestor; IEA electronic annotation

Genes annotated directly (2):
- PA0054 (RNA 2'-phosphotransferase-like protein): involved in, IEA
- PA5471 (hypothetical protein): involved in, IBA

GO term: tRNA splicing, via endonucleolytic cleavage and ligation
Splicing of tRNA substrates via recognition of the folded RNA structure that brings the 5' and 3' splice sites into proximity and cleavage of the RNA at both the 3' and 5' splice sites by an endonucleolytic mechanism, followed by ligation of the exons.
Identifier: GO:0006388
Parent terms: is a RNA splicing, via endonucleolytic cleavage and ligation; is a tRNA processing
